Organism: Macaca mulatta
Source: Gene Ontology annotations
Aspect: molecular function
Evidence codes: IBA biological aspect of ancestor; IEA electronic annotation

Genes annotated directly (1):
- ALG2: enables, IBA; IEA

Further genes annotated to more specific terms (1):
ALG3

GO term: alpha-1,3-mannosyltransferase activity
Catalysis of the transfer of a mannose residue to an oligosaccharide, forming an alpha-(1->3) linkage.
Identifier: GO:0000033
Parent terms: is a mannosyltransferase activity
Child terms with annotated genes: GDP-Man:Man(1)GlcNAc(2)-PP-Dol alpha-1,3-mannosyltransferase activity (1); dol-P-Man:Man(5)GlcNAc(2)-PP-Dol alpha-1,3-mannosyltransferase activity (1)
